# congenital stationary night blindness 1A

Organism: Rattus norvegicus
Source: Rat Genome Database disease ontology annotations
Evidence codes: ISO sequence orthology; ISS sequence or structural similarity

A congenital stationary night blindness that has material basis in mutation in the NYX gene on chromosome Xp11.4.

Genes annotated directly (1):
- Nyx (nyctalopin): ISO from OMIM; ISO from ClinVar PMID:11062472; ISS from MouseDO

Identifier: DOID:0110870
Synonyms: congenital stationary night blindness 1A, X-linked; congenital stationary night blindness, type 1A; congenital stationary night blindness, with myopia; CSNB1A; CSNB, complete, X-linked; myopia-night blindness
Parent terms: is a congenital stationary night blindness; is a X-linked recessive disease
